cytoplasmic vesicle lumen
Homo sapiens, Gene Ontology annotations

The volume enclosed by a cytoplasmic vesicle.

Identifier: GO:0060205
Parent terms: is a vesicle lumen; is a intracellular organelle lumen; part of cytoplasmic vesicle
Child terms with annotated genes: synaptic vesicle lumen (1); secretory granule lumen (325); Golgi-associated vesicle lumen (1); cytolytic granule lumen (2)
Aspect: cellular component
Further genes annotated only to more specific terms: 326
Evidence codes: EXP inferred from experiment; IDA direct assay; IEA electronic annotation

Genes annotated directly (4):
- LCN2 (lipocalin 2): located in, EXP PMID:12453413; IEA
- FASLG (Fas ligand): located in, IEA
- SERPINI1 (serpin family I member 1): located in, IDA PMID:17040209
- ADA (adenosine deaminase): located in, IEA
